cell division variant
Caenorhabditis elegans, WormBase phenotype annotations

Any variation that alters the physical partitioning and separation of a cell into daughter cells compared to control.

Identifier: WBPhenotype:0000746
Parent terms: is a cell physiology phenotype
Child terms with annotated genes: pace of P lineage defective early emb (18); cell cleavage variant (26); VPC cell division variant (12); cell division slow (17); cell division failure (11); meiosis variant (748); division axis defective (279); multiple nuclei early emb (108); cell division polarity variant (137); cell division variant male (3); cell division precocious (19); mitosis variant (119); sister cell division timing asynchrony reduced (81); metaphase variant (2); anaphase variant (3); variable cell division timing (75); cytokinesis variant (303); spindle variant (272)
Further genes annotated only to more specific terms: 1396

Genes whose perturbation gives this phenotype (46):
- egl-13 (HMG box domain-containing protein;Transcription factor egl-13): (allele) WBPaper00006298
- ZK177.11 (BHLH domain-containing protein): (allele) WB:WBVar00249653
- sur-6 (Serine/threonine-protein phosphatase 2A regulatory subunit sur-6): (RNAi) WBPaper00006430; (RNAi) WBPaper00038325
- cki-1 (Cyclin-dependent kinase inhibitor 1): (RNAi) WBPaper00003201
- unc-59 (Septin): (allele) WBPaper00057125; (RNAi) WBPaper00057125
- div-1 (DNA polymerase alpha subunit B): (RNAi) WBPaper00004449
- ipla-1 (Intracellular phospholipase A1): (allele) WBPaper00031898
- K06A5.2 (DUF389 domain membrane protein): (RNAi) WBPaper00003402
- pri-2 (DNA primase large subunit): (RNAi) WBPaper00004449
- Y92H12A.8 (ncRNA): (allele) WBPaper00005375
- ZK742.6 (uncharacterized protein): (RNAi) WBPaper00006460
- zyg-9 (Zygote defective protein 9): (RNAi) WBPaper00003099
- cul-1 (Cullin-1): (allele) WBPaper00004382
- mes-1 (Protein mes-1): (allele) WB:WBVar00000461
- pri-1 (DNA primase small subunit): (RNAi) WBPaper00004449
- emb-3: (allele) WB:WBVar00087766
- ZC434.4 (Ribosomal RNA-processing protein 7 homolog): (RNAi) WBPaper00005486
- pid-3 (Protein pid-3): (RNAi) WBPaper00005486
- dlc-1 (Dynein light chain 1, cytoplasmic): (allele) WB:WBVar00251926
- let-92 (Serine/threonine-protein phosphatase 2A catalytic subunit): (RNAi) WBPaper00038325
- ZK742.3 (NADH:flavin oxidoreductase/NADH oxidase N-terminal domain-containing protein): (RNAi) WBPaper00006460
- cdc-25.1 (M-phase inducer phosphatase cdc-25.1): (RNAi) WBPaper00003402
- lin-43: (allele) WB:WBVar00603961
- skp-1 (mammalian SKIP (Ski interacting protein) homolog): (RNAi) WBPaper00045565
- lin-32 (Protein lin-32): (allele) WB:WBVar00144400
- F26E4.2 (Tnp_DDE_dom domain-containing protein): (RNAi) WBPaper00006430
- mir-8205 (ncRNA): (RNAi) WBPaper00057125
- ZK742.4 (NADH:flavin oxidoreductase/NADH oxidase N-terminal domain-containing protein): (RNAi) WBPaper00006460
- lag-1 (Suppressor of hairless protein homolog): (RNAi) WBPaper00005357
- Y92H12A.t1 (tRNA-Arg): (allele) WBPaper00005375
- src-1 (Tyrosine protein-kinase src-1): (allele) WBPaper00005375
- scc-3 (Cohesin subunit scc-3): (RNAi) WBPaper00006112
- mel-28 (Protein mel-28): (RNAi) WBPaper00005486
- tbx-35 (T-box transcription factor tbx-35): (allele) WB:WBVar00249653
- anr-45 (ncRNA): (RNAi) WBPaper00029347
- T26A5.13: (allele) WB:WBVar00251926
- xpo-1 (Exportin-1 C-terminal domain-containing protein;Importin N-terminal domain-containing protein): (RNAi) WBPaper00006460
- H06A10.1 (DM13 domain-containing protein): (RNAi) WBPaper00003554
- pold-1 (DNA polymerase delta catalytic subunit): (RNAi) WBPaper00004449
- sas-5 (Spindle assembly abnormal protein 5): (RNAi) WBPaper00024973
- paa-1 (putative serine/threonine-protein phosphatase PP2A regulatory subunit): (RNAi) WBPaper00038325
- pst-1 (Adenosine 3'-phospho 5'-phosphosulfate transporter 1): (allele) WBPaper00036358
- tsg-101 (Tumor susceptibility gene 101 protein): (RNAi) WBPaper00057125
- cyk-3 (Ubiquitin carboxyl-terminal hydrolase cyk-3): (RNAi) WBPaper00004933
- cdk-2 (Cyclin-dependent kinase 2;cyclin-dependent kinase): (RNAi) WBPaper00029347
- K02F6.7 (Tudor domain-containing protein): (RNAi) WBPaper00005486
